Organism: Homo sapiens
Source: Harmonizome dataset Pathway Commons Protein-Protein Interactions
Set type: interacting protein
Association: protein-protein associations from low-throughput or high-throughput protein-protein interaction data
Measurement: association by data aggregation

Genes (77):
- ABCC3 (ATP binding cassette subfamily C member 3)
- ABHD16A (abhydrolase domain containing 16A, phospholipase)
- ACER3 (alkaline ceramidase 3)
- ACO2 (aconitase 2)
- ACTG1 (actin gamma 1)
- ACTG2 (actin gamma 2, smooth muscle)
- AGR2 (anterior gradient 2, protein disulphide isomerase family member)
- AIFM1 (apoptosis inducing factor mitochondria associated 1)
- ALDOA (aldolase, fructose-bisphosphate A)
- ANXA2 (annexin A2)
- ANXA6 (annexin A6)
- APP (amyloid beta precursor protein)
- APRT (adenine phosphoribosyltransferase)
- ARAF (A-Raf proto-oncogene, serine/threonine kinase)
- ASS1 (argininosuccinate synthase 1)
- CAB39L (calcium binding protein 39 like)
- CAPN5 (calpain 5)
- CKAP4 (cytoskeleton associated protein 4)
- CKB (creatine kinase B)
- CLIC1 (CLIC family member 1)
- COPA (coat protein complex I subunit alpha)
- CTSB (cathepsin B)
- CUTA (cutA divalent cation tolerance homolog)
- DDX47 (DEAD-box helicase 47)
- DES (desmin)
- EEF1G (eukaryotic translation elongation factor 1 gamma)
- EEF2 (eukaryotic translation elongation factor 2)
- EIF2A (eukaryotic translation initiation factor 2A)
- ELP6 (elongator acetyltransferase complex subunit 6)
- EXOC3 (exocyst complex component 3)
- FBXO32 (F-box protein 32)
- FCGBP (Fc gamma binding protein)
- FLNB (filamin B)
- FLNC (filamin C)
- GABARAP (GABA type A receptor-associated protein)
- GSTP1 (glutathione S-transferase pi 1)
- HSD17B3 (hydroxysteroid 17-beta dehydrogenase 3)
- IGKC (immunoglobulin kappa constant)
- IL20RA (interleukin 20 receptor subunit alpha)
- LGALS4 (galectin 4)
- MAP2K6 (mitogen-activated protein kinase kinase 6)
- MLH1 (mutL homolog 1)
- MUC2 (mucin 2, oligomeric mucus/gel-forming)
- MYL6 (myosin light chain 6)
- NCF4 (neutrophil cytosolic factor 4)
- NDFIP2 (Nedd4 family interacting protein 2)
- NDRG1 (N-myc downstream regulated 1)
- NDUFS8 (NADH:ubiquinone oxidoreductase core subunit S8)
- NONO (non-POU domain containing octamer binding)
- NT5C3B (5'-nucleotidase, cytosolic IIIB)
- PARP12 (poly(ADP-ribose) polymerase family member 12)
- PARVA (parvin alpha)
- PLPP2 (phospholipid phosphatase 2)
- PMS2 (PMS1 homolog 2, mismatch repair system component)
- PTGDS (prostaglandin D2 synthase)
- PTP4A2 (protein tyrosine phosphatase 4A2)
- PTPRH (protein tyrosine phosphatase receptor type H)
- RAD23B (RAD23 nucleotide excision repair protein B)
- RPS16 (ribosomal protein S16)
- RPS2 (ribosomal protein S2)
- RPS5 (ribosomal protein S5)
- RRBP1 (ribosome binding protein 1)
- SEC61A1 (SEC61 translocon subunit alpha 1)
- SELENBP1 (selenium binding protein 1)
- SERPINF1 (serpin family F member 1)
- SLC25A23 (solute carrier family 25 member 23)
- SPTAN1 (spectrin alpha, non-erythrocytic 1)
- SQSTM1 (sequestosome 1)
- STAP2 (signal transducing adaptor family member 2)
- TAGLN (transgelin)
- TMSB4X (thymosin beta 4 X-linked)
- TPRG1L (tumor protein p63 regulated 1 like)
- TRIM23 (tripartite motif containing 23)
- TXN2 (thioredoxin 2)
- VAMP8 (vesicle associated membrane protein 8)
- VPS51 (VPS51 subunit of GARP complex)
- ZER1 (zyg-11 related cell cycle regulator)

Gene list: RAPGEFL1
Rap guanine nucleotide exchange factor (GEF)-like 1.  (NCBI Entrez Gene Database, 51195)
Link: http://www.ncbi.nlm.nih.gov/gene/51195
